microRNA set: reproductive process
Species: Mus musculus
Database: miEAA, miRPathDB GO Biological process mature

microRNAs (4):
- mmu-miR-133b-3p
- mmu-miR-135a-5p
- mmu-miR-135b-5p
- mmu-miR-2861
